GO term: L-arginine import across plasma membrane
Species: Canis lupus familiaris
Database: Gene Ontology annotations
Description: The directed movement of L-arginine from outside of a cell, across the plasma membrane and into the cytosol.
Identifier: GO:0097638
Synonyms: L-arginine import into cell
Parent terms: is a amino acid import across plasma membrane; is a L-arginine transmembrane transport
Aspect: biological process
Evidence codes: IBA biological aspect of ancestor; IEA electronic annotation

Genes annotated directly (4):
- SLC7A1 (solute carrier family 7 member 1): involved in, IBA; IEA
- SLC47A1 (solute carrier family 47 member 1): involved in, IEA
- SLC22A2 (solute carrier family 22 member 2): involved in, IEA
- SLC7A2 (solute carrier family 7 member 2): involved in, IBA; IEA
